Organism: Mus musculus
Source: Alliance of Genome Resources curated wild-type expression
Aspect: anatomical structure

Genes expressed here (8):
- Arf4 (ARF GTPase 4): (TS23, RNA in situ) PMID:21267068
- Fgf7 (fibroblast growth factor 7): (TS22, RNA in situ) PMID:7655084; (TS24, RNA in situ) PMID:7655084
- Gpx7 (glutathione peroxidase 7): (TS23, RNA in situ) PMID:21267068
- Grem1 (gremlin 1, DAN family BMP antagonist): (TS22, RNA in situ) PMID:19660448; (TS20, RNA in situ) PMID:19660448
- Nkx2-5 (NK2 homeobox 5): (TS20, RNA in situ) PMID:19660448; (TS22, RNA in situ) PMID:19660448
- Ntf3 (neurotrophin 3): (TS23, knock-in reporter) PMID:20387078; (TS20, knock-in reporter) PMID:20387078; 2 more
- Six2 (sine oculis-related homeobox 2): (TS20, RNA in situ) PMID:19660448
- Sox9 (SRY (sex determining region Y)-box 9): (TS20, immunohistochemistry) PMID:19660448; (TS22, immunohistochemistry) PMID:19660448

Structure: stomach pyloric region mesenchyme
Identifier: EMAPA:17632
Parent terms: is a stomach mesenchyme; part of stomach pyloric region
